# ICAM-3 receptor activity (GO:0030369)

Organism: Homo sapiens
Source: miEAA, GO Annotations indirect mature

microRNAs (16):
hsa-miR-125a-3p, hsa-miR-146a-5p, hsa-miR-212-5p, hsa-miR-26b-5p, hsa-miR-3189-3p, hsa-miR-335-5p, hsa-miR-378a-5p, hsa-miR-3934-5p, hsa-miR-4667-3p, hsa-miR-4764-3p, hsa-miR-640, hsa-miR-6790-3p, hsa-miR-6821-3p, hsa-miR-6865-3p, hsa-miR-6878-3p, hsa-miR-764
